# FBXO47

Organism: Homo sapiens
Source: miEAA, miRTarBase mature

microRNAs (72):
hsa-miR-372-5p hsa-miR-3613-3p hsa-miR-1228-3p hsa-miR-939-3p hsa-miR-4724-3p hsa-miR-874-3p hsa-miR-619-5p hsa-miR-612 hsa-miR-1252-5p hsa-miR-6499-3p hsa-miR-498-5p hsa-miR-654-3p hsa-miR-3133 hsa-miR-2276-5p hsa-miR-6886-3p hsa-miR-873-3p hsa-miR-6720-5p hsa-miR-7703 hsa-miR-452-3p hsa-miR-508-5p hsa-miR-651-3p hsa-miR-6747-3p hsa-miR-642a-5p hsa-miR-1976 hsa-miR-661
hsa-miR-5586-3p hsa-miR-181b-2-3p hsa-miR-6727-3p hsa-miR-6778-3p hsa-miR-181b-3p hsa-miR-3672 hsa-miR-371b-5p hsa-miR-6849-3p hsa-miR-4661-5p hsa-miR-6860 hsa-miR-186-5p hsa-miR-455-3p hsa-miR-4797-5p hsa-miR-5189-5p hsa-miR-6864-3p hsa-miR-3187-5p hsa-miR-3157-3p hsa-miR-196a-3p hsa-miR-4722-3p hsa-miR-5089-5p hsa-miR-6807-5p hsa-miR-335-3p hsa-miR-1285-3p hsa-miR-1305 hsa-miR-23b-5p
hsa-miR-495-5p hsa-miR-6506-5p hsa-miR-616-5p hsa-miR-6512-3p hsa-miR-371a-5p hsa-miR-4420 hsa-miR-2114-5p hsa-miR-6504-3p hsa-miR-759 hsa-miR-938 hsa-miR-1304-3p hsa-miR-6892-3p hsa-miR-4793-3p hsa-miR-4279 hsa-miR-5571-5p hsa-miR-150-5p hsa-miR-766-3p hsa-miR-373-5p hsa-miR-6742-3p hsa-miR-23a-5p hsa-miR-6516-5p hsa-miR-1277-5p
